neuron projection extension
Homo sapiens, Harmonizome dataset GO Biological Process Annotations 2023

Long distance growth of a single neuron projection involved in cellular development. A neuron projection is a prolongation or process extending from a nerve cell, e.g. an axon or dendrite. (Gene Ontology, GO_1990138)

Link: http://amigo.geneontology.org/amigo/term/GO_1990138
Set type: biological process
Association: gene-biological process associations from curated gene annotations
Measurement: association by literature curation

Genes (40):
CDKL3, FLRT3, SLC39A12, SEMA3F, PPP3CB, ULK2, USP9X, SPACDR, SH3GL2, NELL1, IMPACT, EIF2AK4, HSP90AB1, NLGN3, ALCAM, NELL2, S100B, SPG11, SLC9A6, CPNE1, SSNA1, MAP1B, HSP90AA1, SEMA5A, CYFIP1,
TNN, NRN1, C9orf72, CDK5, FLRT1, TMEM108, SEMA5B, AUTS2, SEMA3A, CTNNB1, LLPH, NRN1L, ULK1, SPAG6, IQGAP1
